Organism: Homo sapiens
Source: MSigDB 2026.2.Hs, GO biological process

Members (5):
- LEF1 (lymphoid enhancer binding factor 1)
- NCKAP1L (NCK associated protein 1 like)
- SOX13 (SRY-box transcription factor 13)
- SOX4 (SRY-box transcription factor 4)
- TCF7 (transcription factor 7)

Set: GOBP_REGULATION_OF_GAMMA_DELTA_T_CELL_DIFFERENTIATION
regulation of gamma-delta T cell differentiation
Exact source: GO:0045586
